Relations of Homo sapiens TAPT1-AS1 in MSigDB transcription factor motif sets, through Pathway Commons

TAPT1-AS1 has its expression controlled by ATF2; CEBPA; CREB1; FOXF2; FOXO4; REPIN1; SP1; YY1.